Organism: Homo sapiens
Source: GTRD 20.06 (part 7 of 13)
Method: at least one ChIP-seq meta-cluster of the factor in the promoter, -1000 to +100 bp from the transcription start site

Bound genes, continued:
ENSG00000272762, ENSG00000272772, ENSG00000272801, ENSG00000272822, ENSG00000272853, ENSG00000272865, ENSG00000272869, ENSG00000272884, ENSG00000272888, ENSG00000272894, ENSG00000272896, ENSG00000272916, ENSG00000272921, ENSG00000272931, ENSG00000272933, ENSG00000272967, ENSG00000272969, ENSG00000272980, ENSG00000272989, ENSG00000272994, ENSG00000273004, ENSG00000273007, ENSG00000273009, ENSG00000273015, ENSG00000273025,
ENSG00000273046, ENSG00000273047, ENSG00000273049, ENSG00000273062, ENSG00000273066, ENSG00000273084, ENSG00000273088, ENSG00000273106, ENSG00000273129, ENSG00000273137, ENSG00000273154, ENSG00000273155, ENSG00000273167, ENSG00000273179, ENSG00000273184, ENSG00000273189, ENSG00000273217, ENSG00000273249, ENSG00000273252, ENSG00000273257, ENSG00000273265, ENSG00000273269, ENSG00000273270, ENSG00000273272, ENSG00000273291,
ENSG00000273297, ENSG00000273299, ENSG00000273331, ENSG00000273340, ENSG00000273341, ENSG00000273345, ENSG00000273389, ENSG00000273432, ENSG00000273433, ENSG00000273444, ENSG00000273472, ENSG00000273512, ENSG00000273536, ENSG00000273537, ENSG00000273541, ENSG00000273571, ENSG00000273596, ENSG00000273618, ENSG00000273621, ENSG00000273623, ENSG00000273628, ENSG00000273654, ENSG00000273658, ENSG00000273674, ENSG00000273677,
ENSG00000273701, ENSG00000273712, ENSG00000273721, ENSG00000273724, ENSG00000273734, ENSG00000273750, ENSG00000273763, ENSG00000273767, ENSG00000273782, ENSG00000273784, ENSG00000273796, ENSG00000273806, ENSG00000273812, ENSG00000273851, ENSG00000273870, ENSG00000273904, ENSG00000273908, ENSG00000273942, ENSG00000273948, ENSG00000273961, ENSG00000273998, ENSG00000274006, ENSG00000274055, ENSG00000274059, ENSG00000274075,
ENSG00000274086, ENSG00000274114, ENSG00000274121, ENSG00000274154, ENSG00000274167, ENSG00000274173, ENSG00000274197, ENSG00000274214, ENSG00000274235, ENSG00000274259, ENSG00000274265, ENSG00000274269, ENSG00000274293, ENSG00000274310, ENSG00000274316, ENSG00000274321, ENSG00000274322, ENSG00000274330, ENSG00000274381, ENSG00000274396, ENSG00000274414, ENSG00000274430, ENSG00000274481, ENSG00000274500, ENSG00000274547,
ENSG00000274562, ENSG00000274579, ENSG00000274594, ENSG00000274605, ENSG00000274664, ENSG00000274693, ENSG00000274717, ENSG00000274732, ENSG00000274740, ENSG00000274748, ENSG00000274755, ENSG00000274760, ENSG00000274775, ENSG00000274798, ENSG00000274817, ENSG00000274819, ENSG00000274823, ENSG00000274827, ENSG00000274836, ENSG00000274845, ENSG00000274864, ENSG00000274874, ENSG00000274884, ENSG00000274915, ENSG00000274922,
ENSG00000274934, ENSG00000274949, ENSG00000274985, ENSG00000275011, ENSG00000275015, ENSG00000275017, ENSG00000275038, ENSG00000275069, ENSG00000275084, ENSG00000275103, ENSG00000275131, ENSG00000275157, ENSG00000275161, ENSG00000275198, ENSG00000275201, ENSG00000275231, ENSG00000275234, ENSG00000275294, ENSG00000275307, ENSG00000275315, ENSG00000275372, ENSG00000275386, ENSG00000275387, ENSG00000275395, ENSG00000275406,
ENSG00000275414, ENSG00000275419, ENSG00000275437, ENSG00000275448, ENSG00000275461, ENSG00000275468, ENSG00000275490, ENSG00000275515, ENSG00000275559, ENSG00000275585, ENSG00000275589, ENSG00000275609, ENSG00000275613, ENSG00000275625, ENSG00000275630, ENSG00000275634, ENSG00000275645, ENSG00000275646, ENSG00000275673, ENSG00000275674, ENSG00000275688, ENSG00000275689, ENSG00000275693, ENSG00000275784, ENSG00000275811,
ENSG00000275827, ENSG00000275834, ENSG00000275839, ENSG00000275871, ENSG00000275905, ENSG00000275908, ENSG00000275915, ENSG00000275942, ENSG00000275944, ENSG00000275948, ENSG00000275981, ENSG00000276015, ENSG00000276048, ENSG00000276058, ENSG00000276074, ENSG00000276087, ENSG00000276089, ENSG00000276100, ENSG00000276116, ENSG00000276141, ENSG00000276185, ENSG00000276189, ENSG00000276205, ENSG00000276206, ENSG00000276208,
ENSG00000276210, ENSG00000276214, ENSG00000276229, ENSG00000276302, ENSG00000276304, ENSG00000276362, ENSG00000276386, ENSG00000276397, ENSG00000276413, ENSG00000276418, ENSG00000276428, ENSG00000276431, ENSG00000276470, ENSG00000276496, ENSG00000276520, ENSG00000276528, ENSG00000276530, ENSG00000276535, ENSG00000276538, ENSG00000276576, ENSG00000276609, ENSG00000276627, ENSG00000276670, ENSG00000276673, ENSG00000276678,
ENSG00000276680, ENSG00000276685, ENSG00000276690, ENSG00000276706, ENSG00000276718, ENSG00000276771, ENSG00000276784, ENSG00000276805, ENSG00000276841, ENSG00000276923, ENSG00000276958, ENSG00000276965, ENSG00000276991, ENSG00000277013, ENSG00000277035, ENSG00000277040, ENSG00000277056, ENSG00000277072, ENSG00000277108, ENSG00000277112, ENSG00000277119, ENSG00000277129, ENSG00000277142, ENSG00000277143, ENSG00000277171,
ENSG00000277188, ENSG00000277192, ENSG00000277269, ENSG00000277324, ENSG00000277406, ENSG00000277426, ENSG00000277427, ENSG00000277444, ENSG00000277460, ENSG00000277465, ENSG00000277466, ENSG00000277468, ENSG00000277469, ENSG00000277496, ENSG00000277502, ENSG00000277509, ENSG00000277511, ENSG00000277524, ENSG00000277542, ENSG00000277553, ENSG00000277563, ENSG00000277572, ENSG00000277577, ENSG00000277583, ENSG00000277599,
ENSG00000277602, ENSG00000277653, ENSG00000277694, ENSG00000277715, ENSG00000277718, ENSG00000277746, ENSG00000277752, ENSG00000277755, ENSG00000277757, ENSG00000277764, ENSG00000277782, ENSG00000277809, ENSG00000277830, ENSG00000277831, ENSG00000277859, ENSG00000277867, ENSG00000277916, ENSG00000277922, ENSG00000277957, ENSG00000277966, ENSG00000277967, ENSG00000277981, ENSG00000277986, ENSG00000277994, ENSG00000278004,
ENSG00000278009, ENSG00000278013, ENSG00000278020, ENSG00000278026, ENSG00000278029, ENSG00000278039, ENSG00000278041, ENSG00000278045, ENSG00000278050, ENSG00000278055, ENSG00000278077, ENSG00000278083, ENSG00000278104, ENSG00000278113, ENSG00000278144, ENSG00000278200, ENSG00000278217, ENSG00000278234, ENSG00000278236, ENSG00000278275, ENSG00000278324, ENSG00000278330, ENSG00000278334, ENSG00000278382, ENSG00000278388,
ENSG00000278400, ENSG00000278404, ENSG00000278410, ENSG00000278451, ENSG00000278482, ENSG00000278484, ENSG00000278487, ENSG00000278498, ENSG00000278513, ENSG00000278526, ENSG00000278572, ENSG00000278592, ENSG00000278621, ENSG00000278630, ENSG00000278643, ENSG00000278683, ENSG00000278694, ENSG00000278708, ENSG00000278773, ENSG00000278778, ENSG00000278797, ENSG00000278802, ENSG00000278822, ENSG00000278830, ENSG00000278862,
ENSG00000278863, ENSG00000278865, ENSG00000278872, ENSG00000278876, ENSG00000278877, ENSG00000278887, ENSG00000278891, ENSG00000278893, ENSG00000278894, ENSG00000278896, ENSG00000278901, ENSG00000278905, ENSG00000278914, ENSG00000278915, ENSG00000278918, ENSG00000278922, ENSG00000278928, ENSG00000278934, ENSG00000278939, ENSG00000278941, ENSG00000278942, ENSG00000278951, ENSG00000278952, ENSG00000278953, ENSG00000278954,
ENSG00000278959, ENSG00000278962, ENSG00000278963, ENSG00000278966, ENSG00000278969, ENSG00000278973, ENSG00000278977, ENSG00000278982, ENSG00000278983, ENSG00000278986, ENSG00000278987, ENSG00000278991, ENSG00000278993, ENSG00000278997, ENSG00000278998, ENSG00000278999, ENSG00000279001, ENSG00000279004, ENSG00000279005, ENSG00000279010, ENSG00000279015, ENSG00000279017, ENSG00000279022, ENSG00000279023, ENSG00000279029,
ENSG00000279031, ENSG00000279032, ENSG00000279035, ENSG00000279036, ENSG00000279040, ENSG00000279043, ENSG00000279046, ENSG00000279048, ENSG00000279056, ENSG00000279061, ENSG00000279063, ENSG00000279065, ENSG00000279066, ENSG00000279068, ENSG00000279069, ENSG00000279071, ENSG00000279073, ENSG00000279075, ENSG00000279077, ENSG00000279082, ENSG00000279086, ENSG00000279093, ENSG00000279106, ENSG00000279114, ENSG00000279119,
ENSG00000279121, ENSG00000279123, ENSG00000279126, ENSG00000279128, ENSG00000279135, ENSG00000279136, ENSG00000279137, ENSG00000279138, ENSG00000279140, ENSG00000279142, ENSG00000279143, ENSG00000279144, ENSG00000279147, ENSG00000279148, ENSG00000279152, ENSG00000279154, ENSG00000279155, ENSG00000279160, ENSG00000279161, ENSG00000279163, ENSG00000279164, ENSG00000279166, ENSG00000279174, ENSG00000279180, ENSG00000279181,
ENSG00000279183, ENSG00000279193, ENSG00000279198, ENSG00000279204, ENSG00000279205, ENSG00000279212, ENSG00000279221, ENSG00000279227, ENSG00000279229, ENSG00000279235, ENSG00000279243, ENSG00000279248, ENSG00000279253, ENSG00000279255, ENSG00000279257, ENSG00000279259, ENSG00000279264, ENSG00000279266, ENSG00000279268, ENSG00000279271, ENSG00000279275, ENSG00000279281, ENSG00000279282, ENSG00000279283, ENSG00000279296,
ENSG00000279300, ENSG00000279304, ENSG00000279306, ENSG00000279320, ENSG00000279322, ENSG00000279326, ENSG00000279329, ENSG00000279332, ENSG00000279334, ENSG00000279339, ENSG00000279340, ENSG00000279343, ENSG00000279344, ENSG00000279346, ENSG00000279348, ENSG00000279354, ENSG00000279357, ENSG00000279362, ENSG00000279363, ENSG00000279366, ENSG00000279368, ENSG00000279369, ENSG00000279376, ENSG00000279378, ENSG00000279393,
ENSG00000279394, ENSG00000279396, ENSG00000279397, ENSG00000279398, ENSG00000279401, ENSG00000279403, ENSG00000279404, ENSG00000279406, ENSG00000279407, ENSG00000279409, ENSG00000279410, ENSG00000279412, ENSG00000279422, ENSG00000279423, ENSG00000279427, ENSG00000279430, ENSG00000279431, ENSG00000279433, ENSG00000279441, ENSG00000279444, ENSG00000279446, ENSG00000279447, ENSG00000279450, ENSG00000279455, ENSG00000279459,
ENSG00000279466, ENSG00000279472, ENSG00000279474, ENSG00000279476, ENSG00000279482, ENSG00000279487, ENSG00000279489, ENSG00000279490, ENSG00000279491, ENSG00000279497, ENSG00000279498, ENSG00000279504, ENSG00000279511, ENSG00000279519, ENSG00000279520, ENSG00000279523, ENSG00000279525, ENSG00000279526, ENSG00000279528, ENSG00000279536, ENSG00000279539, ENSG00000279549, ENSG00000279550, ENSG00000279555, ENSG00000279559,
ENSG00000279565, ENSG00000279567, ENSG00000279569, ENSG00000279572, ENSG00000279576, ENSG00000279579, ENSG00000279581, ENSG00000279583, ENSG00000279584, ENSG00000279586, ENSG00000279590, ENSG00000279591, ENSG00000279593, ENSG00000279599, ENSG00000279601, ENSG00000279602, ENSG00000279604, ENSG00000279605, ENSG00000279606, ENSG00000279609, ENSG00000279610, ENSG00000279613, ENSG00000279617, ENSG00000279619, ENSG00000279620,
ENSG00000279629, ENSG00000279631, ENSG00000279633, ENSG00000279635, ENSG00000279637, ENSG00000279641, ENSG00000279650, ENSG00000279653, ENSG00000279654, ENSG00000279656, ENSG00000279660, ENSG00000279663, ENSG00000279666, ENSG00000279672, ENSG00000279673, ENSG00000279683, ENSG00000279686, ENSG00000279689, ENSG00000279691, ENSG00000279692, ENSG00000279693, ENSG00000279694, ENSG00000279698, ENSG00000279699, ENSG00000279703,
ENSG00000279708, ENSG00000279711, ENSG00000279713, ENSG00000279715, ENSG00000279719, ENSG00000279730, ENSG00000279732, ENSG00000279735, ENSG00000279739, ENSG00000279742, ENSG00000279744, ENSG00000279748, ENSG00000279753, ENSG00000279758, ENSG00000279764, ENSG00000279766, ENSG00000279767, ENSG00000279768, ENSG00000279771, ENSG00000279772, ENSG00000279774, ENSG00000279775, ENSG00000279778, ENSG00000279781, ENSG00000279789,
ENSG00000279791, ENSG00000279792, ENSG00000279794, ENSG00000279796, ENSG00000279799, ENSG00000279803, ENSG00000279806, ENSG00000279809, ENSG00000279811, ENSG00000279812, ENSG00000279813, ENSG00000279814, ENSG00000279815, ENSG00000279821, ENSG00000279822, ENSG00000279824, ENSG00000279825, ENSG00000279827, ENSG00000279829, ENSG00000279836, ENSG00000279839, ENSG00000279840, ENSG00000279841, ENSG00000279845, ENSG00000279853,
ENSG00000279859, ENSG00000279861, ENSG00000279862, ENSG00000279865, ENSG00000279875, ENSG00000279877, ENSG00000279878, ENSG00000279879, ENSG00000279880, ENSG00000279881, ENSG00000279883, ENSG00000279884, ENSG00000279886, ENSG00000279901, ENSG00000279907, ENSG00000279908, ENSG00000279916, ENSG00000279917, ENSG00000279925, ENSG00000279930, ENSG00000279933, ENSG00000279939, ENSG00000279940, ENSG00000279956, ENSG00000279957,
ENSG00000279960, ENSG00000279962, ENSG00000279964, ENSG00000279965, ENSG00000279971, ENSG00000279977, ENSG00000279983, ENSG00000279986, ENSG00000279992, ENSG00000279993, ENSG00000280002, ENSG00000280003, ENSG00000280010, ENSG00000280014, ENSG00000280017, ENSG00000280022, ENSG00000280027, ENSG00000280028, ENSG00000280032, ENSG00000280035, ENSG00000280037, ENSG00000280040, ENSG00000280042, ENSG00000280046, ENSG00000280050,
ENSG00000280054, ENSG00000280060, ENSG00000280064, ENSG00000280073, ENSG00000280087, ENSG00000280089, ENSG00000280092, ENSG00000280097, ENSG00000280098, ENSG00000280104, ENSG00000280120, ENSG00000280121, ENSG00000280122, ENSG00000280129, ENSG00000280132, ENSG00000280135, ENSG00000280136, ENSG00000280138, ENSG00000280139, ENSG00000280140, ENSG00000280151, ENSG00000280152, ENSG00000280153, ENSG00000280154, ENSG00000280155,
ENSG00000280157, ENSG00000280158, ENSG00000280161, ENSG00000280163, ENSG00000280166, ENSG00000280167, ENSG00000280177, ENSG00000280178, ENSG00000280182, ENSG00000280186, ENSG00000280187, ENSG00000280193, ENSG00000280194, ENSG00000280198, ENSG00000280205, ENSG00000280211, ENSG00000280212, ENSG00000280214, ENSG00000280215, ENSG00000280217, ENSG00000280220, ENSG00000280221, ENSG00000280225, ENSG00000280229, ENSG00000280232,
ENSG00000280233, ENSG00000280234, ENSG00000280247, ENSG00000280252, ENSG00000280255, ENSG00000280260, ENSG00000280264, ENSG00000280265, ENSG00000280266, ENSG00000280270, ENSG00000280277, ENSG00000280283, ENSG00000280285, ENSG00000280295, ENSG00000280298, ENSG00000280299, ENSG00000280302, ENSG00000280303, ENSG00000280304, ENSG00000280308, ENSG00000280310, ENSG00000280311, ENSG00000280320, ENSG00000280321, ENSG00000280325,
ENSG00000280326, ENSG00000280329, ENSG00000280331, ENSG00000280339, ENSG00000280340, ENSG00000280344, ENSG00000280347, ENSG00000280351, ENSG00000280352, ENSG00000280353, ENSG00000280354, ENSG00000280357, ENSG00000280359, ENSG00000280362, ENSG00000280365, ENSG00000280367, ENSG00000280371, ENSG00000280379, ENSG00000280380, ENSG00000280388, ENSG00000280392, ENSG00000280394, ENSG00000280396, ENSG00000280399, ENSG00000280400,
ENSG00000280403, ENSG00000280406, ENSG00000280407, ENSG00000280408, ENSG00000280410, ENSG00000280414, ENSG00000280416, ENSG00000280417, ENSG00000280420, ENSG00000280422, ENSG00000280423, ENSG00000280426, ENSG00000280431, ENSG00000280435, ENSG00000280439, ENSG00000280440, ENSG00000280450, ENSG00000280453, ENSG00000280454, ENSG00000280473, ENSG00000280494, ENSG00000280530, ENSG00000280537, ENSG00000280554, ENSG00000280571,
ENSG00000280603, ENSG00000280607, ENSG00000280649, ENSG00000280671, ENSG00000280717, ENSG00000280734, ENSG00000280744, ENSG00000280755, ENSG00000280778, ENSG00000280828, ENSG00000280850, ENSG00000280852, ENSG00000280890, ENSG00000280893, ENSG00000280904, ENSG00000280916, ENSG00000280968, ENSG00000280987, ENSG00000280991, ENSG00000281010, ENSG00000281039, ENSG00000281042, ENSG00000281126, ENSG00000281162, ENSG00000281205,
ENSG00000281248, ENSG00000281273, ENSG00000281311, ENSG00000281325, ENSG00000281332, ENSG00000281348, ENSG00000281420, ENSG00000281501, ENSG00000281527, ENSG00000281548, ENSG00000281566, ENSG00000281571, ENSG00000281608, ENSG00000281613, ENSG00000281620, ENSG00000281635, ENSG00000281641, ENSG00000281655, ENSG00000281656, ENSG00000281674, ENSG00000281676, ENSG00000281721, ENSG00000281741, ENSG00000281760, ENSG00000281769,
ENSG00000281808, ENSG00000281855, ENSG00000281873, ENSG00000281880, ENSG00000281896, ENSG00000281937, ENSG00000281938, ENSG00000281974, ENSG00000282024, ENSG00000282199, ENSG00000282206, ENSG00000282218, ENSG00000282278, ENSG00000282358, ENSG00000282381, ENSG00000282413, ENSG00000282432, ENSG00000282501, ENSG00000282502, ENSG00000282508, ENSG00000282527, ENSG00000282682, ENSG00000282718, ENSG00000282728, ENSG00000282827,
ENSG00000282834, ENSG00000282836, ENSG00000282840, ENSG00000282870, ENSG00000282885, ENSG00000282897, ENSG00000282907, ENSG00000282933, ENSG00000282975, ENSG00000282978, ENSG00000282988, ENSG00000282989, ENSG00000282995, ENSG00000282996, ENSG00000283000, ENSG00000283010, ENSG00000283023, ENSG00000283064, ENSG00000283065, ENSG00000283084, ENSG00000283101, ENSG00000283108, ENSG00000283117, ENSG00000283123, ENSG00000283138,
ENSG00000283141, ENSG00000283142, ENSG00000283143, ENSG00000283147, ENSG00000283149, ENSG00000283151, ENSG00000283155, ENSG00000283156, ENSG00000283162, ENSG00000283176, ENSG00000283179, ENSG00000283186, ENSG00000283187, ENSG00000283189, ENSG00000283196, ENSG00000283197, ENSG00000283201, ENSG00000283208, ENSG00000283224, ENSG00000283228, ENSG00000283233, ENSG00000283234, ENSG00000283245, ENSG00000283251, ENSG00000283263,
ENSG00000283265, ENSG00000283269, ENSG00000283270, ENSG00000283299, ENSG00000283310, ENSG00000283321, ENSG00000283332, ENSG00000283342, ENSG00000283352, ENSG00000283355, ENSG00000283366, ENSG00000283382, ENSG00000283390, ENSG00000283393, ENSG00000283402, ENSG00000283403, ENSG00000283411, ENSG00000283430, ENSG00000283440, ENSG00000283445, ENSG00000283451, ENSG00000283460, ENSG00000283467, ENSG00000283485, ENSG00000283494,
ENSG00000283515, ENSG00000283518, ENSG00000283525, ENSG00000283528, ENSG00000283529, ENSG00000283549, ENSG00000283553, ENSG00000283563, ENSG00000283577, ENSG00000283580, ENSG00000283583, ENSG00000283590, ENSG00000283618, ENSG00000283619, ENSG00000283623, ENSG00000283627, ENSG00000283635, ENSG00000283657, ENSG00000283663, ENSG00000283669, ENSG00000283675, ENTPD1, ENTPD1-AS1, ENTPD2, ENTPD3,
ENTPD3-AS1, ENTPD4, ENTPD5, ENTPD6, ENTPD7, ENTPD8, ENTR1, ENTREP1, ENTREP2, ENTREP3, ENY2, EOGT, EOLA1, EOLA1-DT, EOLA2, EOLA2-DT, EOMES, EP300, EP300-AS1, EP400, EP400P1, EPAS1, EPB41, EPB41L1, EPB41L2,
EPB41L3, EPB41L4A, EPB41L4A-AS3, EPB41L4A-DT, EPB41L4B, EPB41L5, EPB42, EPC1, EPC1-AS1, EPC2, EPCAM, EPCIP, EPCIP-AS1, EPDR1, EPG5, EPGN, EPHA1, EPHA1-AS1, EPHA10, EPHA2, EPHA3, EPHA4, EPHA5, EPHA5-AS1, EPHA6,
EPHA7, EPHA8, EPHB1, EPHB2, EPHB3, EPHB4, EPHB6, EPHX1, EPHX2, EPHX3, EPHX4, EPIC1, EPIST, EPM2A, EPM2A-DT, EPM2AIP1, EPN1, EPN2, EPN2-AS1, EPN3, EPO, EPOP, EPOR, EPPIN, EPPK1,
EPRS1, EPS15, EPS15-AS1, EPS15L1, EPS8, EPS8L1, EPS8L2, EPS8L3, EPSTI1, EPX, ERAL1, ERAP1, ERAP2, ERAS, ERBB2, ERBB3, ERBB4, ERBIN, ERC1, ERC2, ERCC1, ERCC2, ERCC3, ERCC4, ERCC5,
ERCC6, ERCC6L, ERCC6L2, ERCC6L2-AS1, ERCC8, EREG, ERF, ERFE, ERG, ERG28, ERGIC1, ERGIC2, ERGIC3, ERH, ERI1, ERI2, ERI3, ERI3-IT1, ERICH1, ERICH3, ERICH3-AS1, ERICH4, ERICH5, ERICH6, ERICH6-AS1,
ERICH6B, ERLEC1, ERLIN1, ERLIN2, ERLN, ERLNC1, ERMAP, ERMARD, ERMN, ERMP1, ERN1, ERN2, ERO1A, ERO1B, ERP27, ERP29, ERP44, ERRFI1, ERV3-1, ERVE-5, ERVFRD-1, ERVH48-1, ERVK3-1, ERVMER34-1, ERVW-1,
ESAM, ESAM-AS1, ESCO1, ESCO2, ESD, ESF1, ESM1, ESPL1, ESPN, ESPNL, ESR1, ESR2, ESRG, ESRP1, ESRP2, ESRRA, ESRRB, ESRRG, ESS2, ESX1, ESYT1, ESYT2, ESYT3, ETAA1, ETF1,
ETFA, ETFB, ETFBKMT, ETFDH, ETFRF1, ETHE1, ETNK1, ETNK1-DT, ETNK2, ETNPPL, ETS1, ETS1-AS1, ETS2, ETV1, ETV2, ETV3, ETV3L, ETV4, ETV5, ETV6, ETV7, EVA1A, EVA1A-AS, EVA1B, EVA1C,
EVC, EVC2, EVI2A, EVI2B, EVI5, EVI5L, EVL, EVPL, EVPLL, EVX1, EVX1-AS, EVX2, EWSAT1, EWSR1, EXD1, EXD2, EXD3, EXO1, EXO5, EXOC1, EXOC1L, EXOC2, EXOC3, EXOC3L1, EXOC3L2,
EXOC3L4, EXOC4, EXOC5, EXOC6, EXOC6B, EXOC7, EXOC8, EXOG, EXOSC1, EXOSC10, EXOSC2, EXOSC3, EXOSC4, EXOSC5, EXOSC6, EXOSC7, EXOSC8, EXOSC8P1, EXOSC9, EXPH5, EXT1, EXT2, EXTL1, EXTL2, EXTL3,
EXTL3-AS1, EYA1, EYA2, EYA2-AS1, EYA3, EYA4, EYS, EZH1, EZH2, EZR, EZR-AS1, F10, F11, F11-AS1, F11R, F12, F13A1, F2, F2R, F2RL1, F2RL2, F2RL3, F3, F5, F7,
F8, F8A1, F9, FA2H, FAABTP, FAAH, FAAH2, FAAP100, FAAP20, FAAP24, FABP3, FABP4, FABP5, FABP5P3, FABP5P5, FABP6, FABP7, FADD, FADS1, FADS2, FADS3, FADS6, FAF1, FAF2, FAH,
FAHD1, FAHD2A, FAHD2B, FAIM, FAIM2, FALEC, FAM107A, FAM107B, FAM110A, FAM110B, FAM110C, FAM110D, FAM111A, FAM111A-DT, FAM111B, FAM114A1, FAM114A2, FAM117A, FAM117B, FAM120A, FAM120AOS, FAM120B, FAM120C, FAM124A, FAM124B,
FAM131A, FAM131B, FAM131B-AS2, FAM131C, FAM131C2P, FAM133A, FAM133B, FAM133GP, FAM135A, FAM135A-AS1, FAM135B, FAM13A, FAM13B, FAM13C, FAM149A, FAM149B1, FAM149B1P1, FAM149DP, FAM151B, FAM151B-DT, FAM156A, FAM157A, FAM157D, FAM161A, FAM161B,
FAM162A, FAM162B, FAM163A, FAM163B, FAM167A, FAM167A-AS1, FAM167B, FAM168A, FAM168B, FAM169A, FAM169BP, FAM170B, FAM171A1, FAM171A2, FAM171B, FAM174A, FAM174A-DT, FAM174B, FAM174C, FAM177B, FAM178B, FAM180A, FAM180B, FAM181A, FAM181A-AS1,
FAM181B, FAM184A, FAM184B, FAM185A, FAM186A, FAM187A, FAM187B, FAM193A, FAM193B, FAM199X, FAM204A, FAM209A, FAM20A, FAM20B, FAM20C, FAM215A, FAM216A, FAM216B, FAM217B, FAM218A, FAM219A, FAM219B, FAM21EP, FAM220A, FAM221A,
FAM221B, FAM222A, FAM222A-AS1, FAM222B, FAM225A, FAM225B, FAM227A, FAM227B, FAM228A, FAM228B, FAM229A, FAM229B, FAM234A, FAM234B, FAM237A, FAM237B, FAM239A, FAM240A, FAM240B, FAM240C, FAM241A, FAM241B, FAM24B, FAM25A, FAM27B,
FAM27C, FAM30A, FAM32A, FAM3A, FAM3B, FAM3C, FAM3D, FAM41C, FAM43A, FAM43B, FAM47E, FAM47E-STBD1, FAM50A, FAM50B, FAM53A, FAM53B, FAM66B, FAM66C, FAM76A, FAM76B, FAM78A, FAM78B, FAM81A, FAM81B, FAM86B1,
FAM86B2, FAM86B2-DT, FAM86B3P, FAM86C1P, FAM86C2P, FAM86DP, FAM86EP, FAM86FP, FAM86GP, FAM86HP, FAM86JP, FAM86KP, FAM86MP, FAM87A, FAM87B, FAM88B, FAM89A, FAM89B, FAM8A1, FAM91A1, FAM99B, FAM9A, FAM9B, FAM9C, FAN1,
FANCA, FANCB, FANCD2, FANCD2OS, FANCE, FANCF, FANCG, FANCI, FANCL, FANCM, FANK1, FANK1-AS1, FAP, FAR1, FAR2, FAR2-AS1, FAR2P2, FAR2P3, FARP1, FARP2, FARS2, FARS2-AS1, FARS2-AS2, FARSA, FARSA-AS1,
FARSB, FAS, FASLG, FASN, FASTK, FASTKD1, FASTKD2, FASTKD3, FASTKD4, FASTKD5, FAT1, FAT2, FAT3, FAT4, FAU, FAUP3, FAUP4, FAXC, FAXDC2, FBF1, FBH1, FBL, FBLIM1, FBLL1, FBLN1,
FBLN2, FBLN5, FBLN7, FBLP1, FBN1, FBN1-DT, FBN2, FBN3, FBP1, FBP2P1, FBRS, FBRSL1, FBXL12, FBXL13, FBXL14, FBXL15, FBXL16, FBXL17, FBXL18, FBXL19, FBXL19-AS1, FBXL2, FBXL20, FBXL22, FBXL3,
FBXL4, FBXL5, FBXL6, FBXL7, FBXL8, FBXL9P, FBXO10, FBXO11, FBXO15, FBXO16, FBXO17, FBXO2, FBXO21, FBXO22, FBXO24, FBXO25, FBXO27, FBXO28, FBXO3, FBXO30, FBXO31, FBXO32, FBXO33, FBXO34, FBXO34-AS1,
FBXO36, FBXO38, FBXO39, FBXO4, FBXO41, FBXO42, FBXO43, FBXO44, FBXO45, FBXO46, FBXO47, FBXO48, FBXO5, FBXO6, FBXO7, FBXO8, FBXO9, FBXW11, FBXW2, FBXW4, FBXW4P1, FBXW5, FBXW7, FBXW8, FBXW9,
FCAMR, FCAR, FCER1A, FCER1G, FCER2, FCF1, FCF1P10, FCF1P3, FCF1P4, FCGR1A, FCGR1BP, FCGR1CP, FCGR2A, FCGRT, FCHO1, FCHO2, FCHSD1, FCHSD2, FCMR, FCN1, FCRL1, FCRL2, FCRL3, FCRL3-AS1, FCRL4,
FCRL5, FCRL6, FCRLA, FCRLB, FCSK, FDFT1, FDPS, FDPSP3, FDPSP9, FDX1, FDX2, FDXACB1, FDXR, FECH, FEM1A, FEM1B, FEM1C, FEN1, FENDRR, FER, FER1L4, FER1L5, FER1L6-AS1, FERD3L, FERMT1,
FERMT2, FERMT3, FERRY3, FES, FETUB, FEV, FEZ2, FEZF1, FEZF1-AS1, FEZF2, FFAR1, FFAR2, FFAR3, FFAR4, FGB, FGD1, FGD2, FGD3, FGD4, FGD5, FGD5-AS1, FGD5P1, FGD6, FGF1, FGF10,
FGF10-AS1, FGF11, FGF12, FGF12-AS2, FGF13, FGF13-AS1, FGF14, FGF14-AS2, FGF14-IT1, FGF17, FGF18, FGF19, FGF2, FGF20, FGF21, FGF22, FGF23, FGF3, FGF4, FGF5, FGF6, FGF7, FGF8, FGF9, FGFBP2,
FGFBP3, FGFR1, FGFR1OP2, FGFR2, FGFR3, FGFR3P6, FGFR4, FGFRL1, FGG, FGGY, FGL1, FGL2, FGR, FH, FHAD1, FHAD1-AS1, FHDC1, FHIP1A, FHIP1A-DT, FHIP1B, FHIP2A, FHIP2B, FHIT, FHL1, FHL1P1,
FHL2, FHL3, FHOD1, FHOD3, FIBCD1, FIBIN, FIBP, FICD, FIG4, FIGN, FIGNL1, FIGNL2-DT, FILIP1, FILIP1L, FILNC1, FIMP1, FIP1L1, FIRRE, FIRRM, FIS1, FITM1, FITM2, FIZ1, FJX1, FKBP10,
FKBP11, FKBP14, FKBP15, FKBP1A, FKBP1B, FKBP2, FKBP3, FKBP4, FKBP5, FKBP6, FKBP7, FKBP8, FKBP9, FKBP9P1, FKBPL, FKRP, FKTN, FKTN-AS1, FLACC1, FLAD1, FLCN, FLG-AS1, FLI1, FLII, FLJ12825,
FLJ13224, FLJ16779, FLJ20712, FLJ30679, FLJ33534, FLJ38576, FLJ46284, FLNA, FLNB, FLNB-AS1, FLNC, FLNC-AS1, FLOT1, FLOT2, FLRT2, FLRT2-AS1, FLRT3, FLT1, FLT1P1, FLT3, FLT3LG, FLT4, FLVCR1, FLVCR1-DT, FLVCR2,
FLVCR2-AS1, FLYWCH1, FLYWCH1-AS1, FLYWCH2, FMC1, FMC1-LUC7L2, FMN1, FMN2, FMNL1, FMNL1-AS1, FMNL2, FMNL3, FMO1, FMO4, FMO5, FMO9P, FMOD, FMR1, FMR1-AS1, FN1, FN3K, FN3KRP, FNBP1, FNBP1L, FNBP4,
FNDC1, FNDC1-AS1, FNDC1-IT1, FNDC10, FNDC11, FNDC3A, FNDC3B, FNDC4, FNDC5, FNDC7, FNDC9, FNIP1, FNIP2, FNTA, FNTB, FO393415.3, FO704657.1, FOCAD, FOCAD-AS1, FOLH1, FOLR1, FOLR1-AS1, FOLR2, FOLR3, FOS,
FOSB, FOSL1, FOSL2, FOSL2-AS1, FOXA1, FOXA2, FOXA3, FOXB1, FOXB2, FOXC1, FOXC2, FOXD1, FOXD2, FOXD2-AS1, FOXD3, FOXD3-AS1, FOXE1, FOXE3, FOXF1, FOXF2, FOXF2-DT, FOXG1, FOXH1, FOXI3, FOXJ1,
FOXJ2, FOXJ3, FOXK1, FOXK2, FOXL1, FOXL2, FOXL2NB, FOXM1, FOXN1, FOXN2, FOXN3, FOXN3-AS1, FOXN4, FOXO1, FOXO1B, FOXO3, FOXO4, FOXP1, FOXP1-AS1, FOXP2, FOXP4, FOXP4-AS1, FOXQ1, FOXRED1, FOXRED2,
FOXS1, FP325332.1, FP565171.1, FPGS, FPGT, FPGT-TNNI3K, FPR1, FPR2, FPR3, FRA10AC1, FRAS1, FRAT1, FRAT2, FREM1, FREM2, FREM3, FREY1, FRG1, FRG1-DT, FRG1BP, FRG1CP, FRG1FP, FRG1HP, FRG1JP, FRG2IP,
FRK, FRMD1, FRMD3, FRMD3-AS1, FRMD4A, FRMD4B, FRMD5, FRMD6, FRMD6-AS1, FRMD7, FRMD8, FRMPD1, FRMPD2, FRMPD3, FRMPD4, FRRS1, FRS2, FRS3, FRY, FRYL, FRZB, FSAF1, FSBP, FSCN1, FSCN2,
FSCN3, FSD1, FSD1L, FSD2, FSHR, FSIP1, FSIP2, FST, FSTL1, FSTL3, FSTL4, FSTL5, FTCD, FTCDNL1, FTH1, FTL, FTLP10, FTLP16, FTO, FTSJ1, FTSJ3, FTX, FUBP1, FUBP3, FUCA1,
FUCA2, FUNDC1, FUNDC2, FUOM, FURIN, FUS, FUT1, FUT2, FUT3, FUT4, FUT6, FUT7, FUT8, FUT9, FUZ, FXN, FXNP2, FXR1, FXR2, FXYD1, FXYD2, FXYD3, FXYD4, FXYD5, FXYD6,
FXYD6-AS1, FXYD6-FXYD2, FXYD7, FYB1, FYB2, FYCO1, FYN, FYRD1, FYTTD1, FZD1, FZD10, FZD10-AS1, FZD2, FZD3, FZD4, FZD4-DT, FZD5, FZD6, FZD7, FZD8, FZD9, FZR1, G0S2, G2E3, G2E3-AS1,
G3BP1, G3BP1P1, G3BP2, G6PC3, G6PD, GAA, GAB1, GAB2, GAB3, GABARAP, GABARAPL1, GABARAPL2, GABBR1, GABBR2, GABPA, GABPB1, GABPB2, GABRA1, GABRA2, GABRA3, GABRA4, GABRA5, GABRA6, GABRB1, GABRB2,
GABRB3, GABRD, GABRE, GABRG1, GABRG2, GABRG3, GABRP, GABRQ, GABRR1, GABRR2, GAD1, GAD2, GADD45A, GADD45B, GADD45G, GADD45GIP1, GADL1, GAK, GAL, GAL3ST1, GAL3ST2, GAL3ST3, GAL3ST4, GALC, GALE

Factor: SMARCA4 (SWI/SNF related BAF chromatin remodeling complex subunit ATPase 4)
